Organism: Homo sapiens
Source: Enrichr library Pfam Domains 2019
Set type: genes whose proteins contain a domain or belong to a family
Resource: https://pfam.xfam.org/

Genes (9):
PAX6 PAX4 PAX9 PAX7 PAX2 PAX5 PAX8 PAX1 PAX3

Gene list: PAX
